Relations of Homo sapiens SLC9A2 in curated interaction databases, through Pathway Commons

SLC9A2 interacts with ABL1 (BioGRID/HPRD) [PMID 10187839]; CFTR (IntAct) [PMID 16203867]; CHP1 (BioGRID/HPRD) [PMID 8901634, 12576672]; CHP2 (BioGRID) [PMID 12576672]; PIK3R1 (HPRD) [PMID 10187839]; PRKN (BioGRID) [PMID 35256949]; RASA1 (BioGRID/HPRD) [PMID 10187839]; SPTA1 (BioGRID/HPRD) [PMID 10187839]; SPTAN1 (IntAct/BioGRID/HPRD) [PMID 10579058, 30021884]; SRC (BioGRID/HPRD) [PMID 10187839].